# ATP phosphoribosyltransferase activity

Organism: Schizosaccharomyces pombe
Source: Gene Ontology annotations
Aspect: molecular function
Evidence codes: IBA biological aspect of ancestor; IEA electronic annotation; IGI genetic interaction

Catalysis of the reaction: 1-(5-phospho-D-ribosyl)-ATP + diphosphate = ATP + 5-phospho-alpha-D-ribose 1-diphosphate.

Genes annotated directly (1):
- his1 (ATP phosphoribosyltransferase): enables, IGI with SGD:S000000857 PMID:7732725; IEA; IBA

Identifier: GO:0003879
Parent terms: is a pentosyltransferase activity
